Organism: Gallus gallus
Source: Gene Ontology annotations
Aspect: biological process
Evidence codes: IEA electronic annotation; ISS sequence or structural similarity

Genes annotated directly (1):
- CASP7 (caspase 7): involved in, IEA; ISS

Further genes annotated to more specific terms (8):
LMBR1L, SIVA1, FASLG, TNFRSF21, FAS, LOC107050199, NFKBIZ, GLI3

GO term: lymphocyte apoptotic process
Any apoptotic process in a lymphocyte, a leukocyte commonly found in the blood and lymph that has the characteristics of a large nucleus, a neutral staining cytoplasm, and prominent heterochromatin.
Identifier: GO:0070227
Parent terms: is a leukocyte apoptotic process
Child terms with annotated genes: B cell apoptotic process (2); T cell apoptotic process (6)
